Organism: Rattus norvegicus
Source: Gene Ontology annotations
Aspect: molecular function
Evidence codes: IDA direct assay; IEA electronic annotation; IMP mutant phenotype; ISO sequence orthology; ISS sequence or structural similarity; NAS non-traceable author statement

Genes annotated directly (5):
- Grin1 (glutamate ionotropic receptor NMDA type subunit 1): enables, IMP PMID:17050728
- Grin2a (glutamate ionotropic receptor NMDA type subunit 2A): enables, IMP PMID:17050728
- Grin2d (glutamate ionotropic receptor NMDA type subunit 2D): enables, IMP PMID:17050728
- Hcn1 (hyperpolarization-activated cyclic nucleotide-gated potassium channel 1): enables, ISS; IEA; ISO
- Tmem109 (transmembrane protein 109): enables, ISS (has input potassium(1+); has input calcium(2+))

Genes annotated directly: enables, ISO (5):
- Cacna1e
- Hvcn1
- Kcnq2
- Kcnq3
- Tmem43 (transmembrane protein 43)

Complexes and other annotated entities (5):
- NMDA receptor complex, GluN1-GluN2A: enables, IDA PMID:22246434
- NMDA receptor complex, GluN1-GluN2A-GluN2B: enables, ISS
- NMDA receptor complex, GluN1-GluN2B: enables, NAS PMID:19793963
- NMDA receptor complex, GluN1-GluN2C: enables, NAS PMID:18184566
- NMDA receptor complex, GluN1-GluN2D: enables, IDA PMID:22246434

Further genes annotated to more specific terms (135):
Abcc9 Cachd1 Cacna1a Cacna1b Cacna1c Cacna1d Cacna1f Cacna1g Cacna1h Cacna1i Cacna1s Cacna2d1 Cacna2d2 Cacna2d3 Cacna2d4 Cacnb1 Cacnb2 Cacnb3 Cacnb4 Cacng1 Cacng2 Cacng3 Cacng4 Cacng5 Cacng7
Cacng8 Calhm1 Catsper1 Catsper2 Catsper3 Catsper4 Cnga2 Grm7 Hcn2 Hcn3 Hcn4 Htr1b Kcna1 Kcna10 Kcna2 Kcna3 Kcna4 Kcna5 Kcna6 Kcna7 Kcnab1 Kcnab2 Kcnab3 Kcnb1 Kcnb2
Kcnc1 Kcnc2 Kcnc3 Kcnc4 Kcnd1 Kcnd2 Kcnd3 Kcne1 Kcne2 Kcne3 Kcne4 Kcne5 Kcnf1 Kcng1 Kcng2 Kcng3 Kcng4 Kcnh1 Kcnh2 Kcnh3 Kcnh4 Kcnh5 Kcnh6 Kcnh7 Kcnh8
Kcnip2 Kcnj1 Kcnj10 Kcnj11 Kcnj12 Kcnj13 Kcnj14 Kcnj15 Kcnj16 Kcnj2 Kcnj3 Kcnj4 Kcnj5 Kcnj6 Kcnj8 Kcnj9 Kcnk1 Kcnk10 Kcnk12 Kcnk13 Kcnk16 Kcnk18 Kcnk2 Kcnk3 Kcnk4
Kcnk5 Kcnk6 Kcnk7 Kcnk9 Kcnma1 Kcnn1 Kcnn2 Kcnn3 Kcnn4 Kcnq1 Kcnq4 Kcnq5 Kcns1 Kcns2 Kcns3 Kcnt1 Kcnt2 Kcnv1 Kcnv2 Lrg1 Lrrc26 Lrrc38 Lrrc52 Lrrc55 Ncs1
Oprm1 Rimbp2 Ryr1 Scn2b Snap25 Tmc1 Tmc2 Tpcn2 Trpa1 Tspoap1

GO term: voltage-gated monoatomic cation channel activity
Enables the transmembrane transfer of a cation by a voltage-gated channel. A cation is a positively charged ion. A voltage-gated channel is a channel whose open state is dependent on the voltage across the membrane in which it is embedded.
Identifier: GO:0022843
Parent terms: is a voltage-gated monoatomic ion channel activity; is a monoatomic cation channel activity
Child terms with annotated genes: voltage-gated calcium channel activity (42); voltage-gated potassium channel activity (98); voltage-gated proton channel activity (1)
